Set: myoclonus
Species: Homo sapiens
Database: Harmonizome dataset GeneRIF Biological Term Annotations
Description: Very brief, involuntary random muscular contractions occurring at rest, in response to sensory stimuli, or accompanying voluntary movements. (Human Phenotype Ontology, HP_0001336)
Set type: biological term
Association: gene-biological term associations from literature-supported statements describing functions of genes
Measurement: association by literature curation

Genes (24):
SGCE NEU1 GOSR2 ADRA2B KCTD7 MAG CSTB TOR1A KCNC1 PRICKLE1 COL6A2 PSEN1 SCARB2 KCNQ2 EPM2A NOL3 PPP1R3D MEIS1 ACMSD CLN6 AAAS KCNQ3 PRNP GFAP
